Gene list: MOLP8
Species: Homo sapiens
Database: Harmonizome dataset CCLE Cell Line Gene CNV Profiles
Description: cell line derived from haematopoietic_and_lymphoid_tissue (Cancer Cell Line Encyclopedia)
Set type: cell line
Association: gene-cell line associations by copy number variation of gene across cell lines
Measurement: copy number variation by microarray

High copy number (614):
CLSTN2, TRIO, TEX35, MIR4424, C1orf220, TOR3A, FAM20B, ANGPTL1, RALGPS2, FAM163A, TOR1AIP2, TOR1AIP1, CEP350, NPHS2, RGSL1, LINC00272, GLUL, TDRD5, TEDDM1, ZNF648, STX6, LINC01699, MR1, IER5, KIAA1614,
SHCBP1L, RNASEL, LOC284648, RGS16, RGS8, LOC730102, RASAL2-AS1, LAMC2, LAMC1, BRINP2, KIAA0040, CACNA1E, ABL2, SMG7-AS1, NCF2, SMG7, APOBEC4, ARPC5, DHX9, NPL, MIR3121, FLJ23867, LHX4-AS1, QSOX1, LHX4,
XPR1, SEC16B, PAPPA2, MRPS14, MIR488, CACYBP, TNN, TSEN15, COLGALT2, MRPL42P5, RPUSD2, TEDC1, CRIP1, CRIP2, NMNAT2, SCARNA3, IVD, BAHD1, CHST14, PACS2, MTA1, BRF1, MPC2, RCSD1, MPZL1,
CHP1, OIP5, OIP5-AS1, EXD1, NDUFAF1, NUSAP1, RASAL2, ACBD6, ASTN1, GPR161, TIPRL, SFT2D2, EDEM3, C1orf21, OCLM, ODR4, PDC, COP1, STYXL2, MAEL, GPA33, ILDR2, TEX22, FHDC1, RTF1,
TRIM2, TMEM121, RGL1, POGK, TADA1, FMO9P, DCAF6, PRG4, TPR, TBX19, ANKRD36BP1, LOC100505918, MIR557, XCL2, XCL1, ATP1B1, ADCY10, IVNS1ABP, GS1-279B7.1, ARFIP1, TIGD4, TMEM154, MIR3140, KNL1, CREG1,
CD247, POU2F1, LYNX1, LY6D, HMCN1, RAD51-AS1, GCHFR, RMDN3, C15orf62, DNAJC17, RNF2, NIBAN1, MIR4453, MIR4453HG, ZFYVE19, TNR, GPR52, RAD51, HSD17B7, CCDC190, DPT, MIR3658, TMCO1, CCDC32, LINC00626,
RC3H1, PPP1R14D, MGST3, INO80, LOC440700, ALDH9A1, LOC100505795, SLC19A2, BLZF1, CCDC181, DLL4, SCYL3, METTL18, DDR2, RGS4, MIR921, FAM78B, FBXW7, SWT1, RHOV, SERPINC1, FIRRM, OR6K6, OR6N1, LRRC52,
OR6K2, LMX1A, OR6N2, RXRG, OR6K3, OR10Z1, MNDA, SPTA1, NTMT2, MIR3119-1, MIR3119-2, OR1A2, USP38, F5, PYHIN1, SELP, SELL, TNFSF4, TNFSF18, LOC100506023, METTL13, SNORD44, SNORD76, SNORD80, SNORD77,
SNORD75, SNORD47, ZBTB37, SNORD81, SNORD79, SNORD78, GAS5, SNORD74, GAS5-AS1, MIR214, MIR199A2, DNM3OS, MIR3120, VPS18, SUCO, CHAC1, NUF2, SPINT1, HHIP-AS1, HHIP, PPIAL4G, RUMY4, ANKRD20A12P, TRMT1L, LINC01142,
GORAB, FMO6P, MIR1295A, FMO3, MIR1295B, LOC400794, OR6Y1, OR10X1, OR6P1, GUSBP5, OR10J3, AIM2, FCER1A, CADM3, ACKR1, IFI16, CADM3-AS1, SELE, OR1A1, OR1E2, OR3A2, OR3A1, ASPA, SPATA22, OR3A3,
OR1E1, OR3A4P, SMARCA5, VAMP4, MYOC, PRDX6, FASLG, CENPL, SLC9C2, PIGC, C1orf105, PRRX1, FMO2, MIR556, HASPIN, UCK2, NME7, FMO1, SPATA46, OR10J1, CRP, APCS, MROH9, FCRL6, DUSP23,
CFAP45, VSIG8, SLAMF8, SNHG28, ITGAE, TOP1P1, OR10K2, OR10T2, OR10R2, OR10K1, CD1B, FREM3, CD1E, FMO4, KIFAP3, ETV3, CYCSP52, ETV3L, LRRC71, MIR765, ARHGEF11, OR1D4, KLHL20, DUSP12, TRPV3,
MIR4654, DARS2, LOC730159, UAP1, SH2D2A, INSRR, NTRK1, PEAR1, C1orf226, UHMK1, OR10J5, SH2D1B, LINC01133, TAGLN2, PIGM, KCNJ10, IGSF9, KCNJ9, IGSF8, ATP1A2, SLAMF9, INPP4B, DCAF8, PEA15, CASQ1,
CD1C, CD1A, CD5L, SLAMF6, LOC646268, P2RX5, TAX1BP3, EMC6, P2RX5-TAX1BP3, PRRC2C, SHPK, FCRL1, ANKRD45, FCRLB, ATP2A3, TRPV1, ISG20L2, METTL25B, MRPL24, CRABP2, HDGF, PRCC, LOC652276, SNORA57, C11ORF48,
UQCC3, UBXN1, CSKMT, P2RX1, OLFML2B, CFAP126, NOS1AP, FCRL2, PEX19, NHLH1, NAXE, GPATCH4, TTC24, FLJ42627, HAPLN2, GYPE, LOC645166, CD1D, FCRLA, KIRREL1, IQGAP3, FCRL5, CTNS, FCRL4, TSACC,
PMF1, PMF1-BGLAP, BGLAP, PAQR6, CCT3, SLAMF7, VHLL, SMG5, TMEM79, GLMP, NCBP3, LRRN4CL, GANAB, INTS5, EEF1G, B3GAT3, TUT1, ROM1, MTA2, EML3, GNG3, SDHC, MPZ, SLC5A5, LY9,
NIT1, DEDD, UFC1, PPOX, B4GALT3, USP21, PFDN2, KLHDC9, ADAMTS4, GYPB, MEF2D, SLAMF1, CD84, SNORA68, RPL18A, SUMO1P3, CAMKK1, COPA, NCSTN, NES, BCAN, VANGL2, FCRL3, SOAT1, OR13D1,
LOC286367, OR13C9, NIPSNAP3B, NIPSNAP3A, LIAS, RPL9, SEMA4A, SLC25A44, MIR9-1, MIR9-1HG, TMEM156, RHBG, MIR574, KLHL5, BSCL2, FAM114A1, MAP1S, FCHO1, HAUS8, NR1I3, NDUFS2, TOMM40L, APOA2, MIR5187, FCER1G,
SCARNA4, ITLN1, POU5F1P4, NECTIN4, ARHGAP30, TSTD1, USF1, ITLN2, F11R, SNORA80E, KHDC4, CD244, PBX1, DNM3, CD48, WDR19, KLB, RFC1, PGLS, NIBAN3, UNC13A, COLGALT1, ANO8, GTPBP3, SLC27A1,
RAB25, LAMTOR2, MEX3A, RGS5, KLF3-AS1, KLF3, TLR6, TLR1, TLR10, PPIAL4E, JAK3, INSL3, RIT1, B3GNT3, SYT11, MYO9B, F2RL3, SIN3B, PCP4L1, MIR555, RXFP4, SSR2, BST2, NXNL1, MVB12A,
TMEM221, PLVAP, KCTD5, UBQLN4, MRPL34, DDA1, ANKLE1, ABHD8, LMNA, MSTO1, AHNAK, HNRNPUL2, RUSC1-AS1, RUSC1, ARHGEF2, SCAMP3, CLK2, ENTREP3, FDPS, PKLR, HCN3, SCGB1A1, GON4L, ABCA1, OCEL1,
NR2F6, USE1, USHBP1, BABAM1, GYPA, ERVK13-1, HNRNPUL2-BSCL2, ASH1L-AS1, TTC9C, SRGAP2B, GAB1, LOC100506422, PFN1P2, LOC653513, EFNA4, MTX1, MIR92B, THBS3, MUC1, FCGR1CP, LOC100505666, DCST1, ADAM15, EFNA3, OR13C5,
ASH1L, HSPA6, PMVK, SHC1, PYGO2, PBXIP1, CKS1B, LENEP, MIR4258, FLAD1, KRTCAP2, TRIM46, TUSC1, ZBTB7B, DCST2, EFNA1, DPM3, SLC50A1, ATF6, SLC22A6, FAM157A, ATP1A4, NBPF14, FCGR2A, SHCBP1,
CHRM1, SNORD22, SNHG1, SNORD26, SLC3A2, SNORD28, SNORD29, SNORD27, SNORD25, SNORD30, SNORD31, SLC22A8, NBPF15, STX5, ASRGL1, NETO2, KCNN3, CPAMD8, CHRNB2, ADAR, SPRR4, SPRR1A, OR13C2, LCE6A, SMCP,
SPRR2G, SPRR2C, SPRR2F, SPRR3, LELP1, LORICRIN, PRR9, SPRR1B, SPRR2D, SPRR2B, SPRR2A, SLC22A24, DNAJA2, WDR74

Low copy number (689):
RET, TNFRSF1B, ANK3, TMEM72-AS1, ZNF365, LINC00842, TMEM26, RTKN2, CDK1, EXOSC9, CCNA2, DLG5-AS1, POLR3A, RPS24, CABCOCO1, COMTD1, VDAC2, SAMD8, MFSD11, UNC5B, EGR2, ADO, SUPV3L1, SRGN, VPS26A,
HNRNPH3, PBLD, SNORD98, CCAR1, DDX21, KIFBP, TACR2, DDX50, LINC00856, HERC4, SIRT1, DNAJC12, ATOH7, DNAJC9, MRPS16, PLA2G12B, OIT3, P4HA1, NUDT13, ECD, FAM149B1, DNAJC9-AS1, NEUROG3, FAM241B, MYOZ1,
DUSP13B, NDST2, ZSWIM8-AS1, RHOBTB1, ZNF503-AS1, OPHN1, NRBF2, DNA2, HK1, SLC25A16, NDUFB8, HIF1AN, WNT8B, TET1, SEC31B, SLF2, SFXN3, TWNK, KAZALD1, MRPL43, PDZD7, SEMA4G, MIR608, LZTS2, KCNIP2-AS1,
KCNIP2, HPS6, MIR3158-1, MIR3158-2, OGA, NPM3, FGF8, FBXW4, POLL, DPCD, ZNF503, ZNF503-AS2, LBX1-AS1, LBX1, TLX1, TLX1NB, PPIF, MIR4676, CFAP70, MIR4482, GSTO1, MIR609, COL17A1, MIR936, SFR1,
SYNPO2L, MSS51, SLK, USP54, AGAP5, PLAU, C10orf55, DUSP29, CFAP58, POFUT4, ZSWIM8, CHCHD1, CAMK2G, SNORA12, CHUK, BLOC1S2, KDM2B, CWF19L1, OLMALINC, SCD, ANXA2P3, PCDH15, TYSND1, SAR1A, NPFFR1,
CFAP43, ADAM9, ERLIN1, CUTC, NKX2-3, SLC25A28, PLAC9, DLG5, TMEM254, MBL2, DKK1, ENTPD7, COX15, USP48, MIR4759, ADAMTS5, PPA1, PRAMEF11, BTRC, MYPN, DNAJB12, DDIT4, MCU, STN1, C10orf88,
LOC399815, FAM24B, FAM24A, DMBT1L1, PIPSL, CNNM1, SLC35G1, MACROH2A2, GOT1, R3HCC1L, MIR1287, HPS1, MIR4685, KANSL1, SEC24C, BMS1P4, GLUD1P3, PKD2L1, ANKFN1, CPN1, AIFM2, MARK2P9, FRA10AC1, MARCHF5, CYP2C8,
IKZF5, PSTK, MBL1P, SLC29A3, PLCE1-AS1, SGPL1, PCBD1, CYP26A1, INA, CYP26C1, PCGF6, UNC5B-AS1, ADRA2A, TBC1D12, RPL13AP6, CEP55, HHEX, PRF1, NODAL, EIF4EBP2, MIR4680, BBIP1, PDCD4-AS1, ADD3-AS1, SMNDC1,
ADD3, PPP1R3C, NUDT9P1, TNKS2, FGFBP3, DNMBP-AS1, BTAF1, CPEB3, RUFY2, GPAM, A1CF, ASAH2B, PCGF5, PRKG1-AS1, NT5C2, DYDC1, DYDC2, ZDHHC6, SLC22A23, REEP3, ZFAT, LDB1, PPRC1, NOLC1, ELOVL3,
PITX3, MICU1, MRLN, RPP30, ANKRD1, MIR146B, NOC3L, SFTPA2, ANXA7, ANAPC16, CALHM3, NEURL1, CUZD1, PPP3CB, C10orf120, FAM24B-CUZD1, TAF5, SH3PXD2A-AS1, AP3M1, MIR1307, ATP5MK, PYROXD2, VSIR, PNLIP, SPMIP5,
PNLIPRP2, PNLIPRP1, PNLIPRP3, CCDC172, VAX1, MIR3663, MARCHF8, LINC01553, FAM133CP, CISD1, LOC642361, HMX2, BUB3, PARGP1, HECTD2, RPEL1, EXOC6, HELLS, EMX2, EMX2OS, PALD1, XPNPEP1, PDCD4, SMC3, DUSP5,
GAREM1, ABCC2, SHOC2, ZMIZ1-AS1, PRXL2A, AS3MT, CYP17A1, ACTR1A, PAX2, PDZD8, ZWINT, PARG, ARMH3, ACSM6, BLNK, LCOR, CC2D2B, ENTPD1, PSD, FBXL15, NFKB2, C10orf95-AS1, SLC68A1, CUEDC2, C10orf95,
TEX36-AS1, MIR3924, C10orf53, OGDHL, NSMCE4A, ARMS2, MIR3941, PLEKHA1, ATE1, OAT, ABRAXAS2, GPR26, TEX36, LOC283038, FLJ37035, MMP21, EDRF1, UROS, MIR4484, BCCIP, LGI1, CHST3, VCL, GOLGA7B, MARVELD1,
CRTAC1, PSAP, C10orf62, ANKRD2, NCOA4, UBTD1, ENO4, HSPA12A, MSMB, MIR2110, TDRD1, ADRB1, MIR4483, DCLRE1A, NHLRC2, PLEKHS1, CASP7, AGAP7P, JMJD1C-AS1, TSPAN14, TFAM, IFIT5, HNRNPCL1, LOC649330, FAM204A,
NANOS1, PRLHR, TIAL1, BAG3, SFTPD, INPP5F, MIR4682, MCMBP, ARID5B, CYP2C19, TSPAN15, TBATA, FRAT1, FRAT2, LINC00502, LOC441666, DNMBP, OPALIN, LINC00865, FLJ37201, KIF20B, ACADSB, NUTM2A, BORCS7, BORCS7-ASMT,
ACSL5, HKDC1, CNNM2, SUFU, CCNJ, SNORA19, TCTN3, DNTT, MIR3157, ZNF518A, HTR7, BTBD16, NKX1-2, ASCC1, ZRANB1, EEF1AKMT2, FAM53B, SPOCK2, CHST15, GRHL2, DHX32, KAT6B, ZNF239, ZNF32-AS1, ZNF32-AS2,
ZNF485, ZNF32, ZNF32-AS3, ZNF487, CSGALNACT2, MIR1296, AVPI1, PI4K2A, MORN4, EXOSC1, PGAM1, HOGA1, TRUB1, ZDHHC16, FHIP2A, SHTN1, KCNK18, HABP2, FAM170B, TMEM273, PGBD3, SHLD2P3, DRGX, SLC18A3, PHYHIPL,
MIR4294, C10orf71, RPL13AP5, VSTM4, LRRC18, MIR4296, MAPK8, WAPL, VWA2, LINC00857, UBE2D1, IPMK, MIR107, CYP2C9, SLC16A12, HMX3, PRAMEF2, MMS19, HECTD2-AS1, EIF3A, PRDX3, CYP2C18, RAB11FIP2, MIR4295, RBP4,
SEC23IP, FFAR4, MTRNR2L5, SLIT1-AS1, EGFEM1P, MIR346, TACC2, PANK1, ARHGAP19, LOC100130539, TECTB, CXCL12, GBF1, FAM245A, SFXN2, ARL3, STOX1, ZNF33B, SORBS1, ZCCHC24, TM9SF3, FXYD4, LINC00839, ZFYVE27, SFRP5,
BMS1, LINC00619, HNRNPA3P1, MIR5100, GFRA1, SLC18A2, FAM170B-AS1, ERCC6, NRAP, PDE6C, IFIT1B, IFIT1, HNRNPA1P33, CNR1, MIR4681, SFXN4, DENND10, CACUL1, LINC00841, TMEM254-AS1, ALDH18A1, TRIM8, LINC00858, GHITM, GPR15LG,
LRIT2, LRIT1, CDHR1, ZNF37BP, WDR11, PDLIM1, IFIT3, CPXM2, MAT1A, GSTO2, TNFRSF13B, NUTM2D, C10orf105, CLRN3, FAM13C, WDFY4, OPN4, NPS, INSYN2A, IFIT2, GLUD1, FAM25A, WDR11-DT, KIF11, IDE,
WBP1L, CCSER2, GDF10, SLC16A9, RRP12, HNRNPF, GRID1-AS1, FOXI2, RGR, MKI67, ADIRF, SNCG, MMRN2, CCDC186, SH2D4B, BICC1, PIK3AP1, GDF2, LRRC20, CCDC6, GUCY2GP, TCF7L2, MIR4679-2, MIR4679-1, FANK1,
LOXL4, AFAP1L2, COL13A1, AGAP11, LHPP, FGFR2, CTAGE7P, MIR4297, ZBTB46, GLRX3, VTI1A, ANKRD30BP3, MIR3156-1, RSU1P2, ZNF22-AS1, ZNF22, DEPP1, OR13A1, IFNA7, IFNA10, PTPRE, ZNF511, TUBGCP2, SPRN, ECHS1,
CALY, FUOM, MIR3944, PRAP1, BMPR1A, CSTF2T, ADK, MYOF, RBM20, LINC00840, MIR4678, C10orf143, EBF3, ZNF488, RASSF4, FAS-AS1, FAS, MIR605, LINC01168, ABLIM1, NKX6-2, MINPP1, ADAM8, SCART1, TMEM72,
RGS10, BNIP3, LINC01164, PPP2R2D, SNORD127, ARHGAP19-SLIT1, SH3PXD2A, LINC02870, PWWP2B, MIR378C, LIPF, LIPN, C10orf90, GUSBP1, ANKRD22, ACTA2, STAMBPL1, ADGRA1, LRRC27, LIPJ, LOC100288974, PLCE1, TLL2, LIPM, CTSLP2,
BEND3P3, ANXA11, HTRA1, AGAP6, LDB3, LRRTM3, FKBP3, ALOX5, VENTX, KNDC1, MIR202, UTF1, JMJD1C, DPYSL4, CATSPER2, PAOX, CASC2, DHRS4L2, FRMPD2, PRPF39, ZMIZ1, POTEH, RASGEF1A, MGMT, RNLS,
SGMS1, PLPP4, IFNA16, RBP3, ATRNL1, FANCM, TOGARAM1, PAPSS2, TIMM23, CH25H, SORCS1, PRAMEF1, ZFAND4, SHLD2, CKMT1A, ADAMTSL3, MIR548Q, LOC439994, LIPA, JAKMIP3, STK32C, KLLN, GRK5, CALHM1, ITPRIP,
SLIT1, IL1RAPL2, IFNA17, FRG2B, ATAD1, XYLT1, SYT15, SORCS3, GPRIN2, COLEC12, LIPK, INPP5A, CFL1P1, CDH23
